PMC10194374-mmc3.xlsx-dn NA Vs Control-Unnamed 13
Homo sapiens, Enrichr library Rummagene signatures

Study: PMC10194374
Set type: gene sets mined from supplementary tables of open-access papers
Resource: https://rummagene.com/

Labelled down (165):
P3H1, KDM5B, ITPKA, ASB9, METTL21A, SHROOM2, SPECC1L, UQCC1, ITGB2, SYNE1, PTBP3, UNC93B1, PTGR2, DCLRE1B, ACER2, TRAPPC9, MEX3A, IPO13, PSMG4, FKTN, RPRD1A, HK1, OVOL3, TSTD2, HYKK,
PLEKHA2, MICOS10-NBL1, CATSPER4, FKBP1B, ETV4, AKR1B10, AFAP1, FLOT2, MMP16, SRSF4, AGO1, PRKCB, CYBC1, SDHAF3, SC5D, B3GNT4, WIPF1, LY9, CFAP418, SGCB, SIKE1, MIA2, AIDA, MIGA2, MPRIP,
DNA2, TSPAN17, TMEM229B, COL22A1, TTPAL, SH3GL1, CD276, ERN1, ZRANB2, MCRIP2, ADAT2, GLB1L3, PRUNE1, NBL1, PLA2G15, BLOC1S4, P3H4, MCU, CTAGE1, SLC11A2, CTAGE4, MEX3B, POFUT2, IFT81, CMTM7,
PGM1, GPC1, SORT1, PROM1, EXT2, RAP1GAP, ADCY9, WRNIP1, IFT22, NEMP2, BTG3, DGCR6L, TPRG1L, AKR1B15, SPRING1, SDC2, CAV2, ARFGEF3, TSPAN14, NT5C1B, ENTREP1, CRACR2A, MAP4K4, CTAGE8, CA5A,
HACD2, ANO10, FAM151B, SESN3, TSPAN6, DGLUCY, MINPP1, IFT88, CREG1, POLA1, CTAGE9, PLS1, BEND4, PACRGL, STRADB, CBX6, SEMA3F, PCK2, SLC17A5, KLHL13, MSMO1, MYO19, ACLY, BMP8B, MILR1,
TPTE2, MTG2, LPCAT2, KDM8, CDKN2A, DESI1, PCSK5, DNAH12, ERO1A, IKZF3, SPICE1, NT5C1B-RDH14, RALGAPA1, MB21D2, CTAGE6, TPTE, MVB12B, RSAD1, SYNC, BMP8A, LY86, CNN3, ANTKMT, LHFPL1, ETV5,
TADA2A, MAGI3, CTAGE15, GXYLT2, LGR5, TSHZ3, MRPL58, ANKS6, LPCAT1, DYNLT3, ESYT3, MBOAT2, MTERF2, DGCR6, CALHM2
